Organism: Homo sapiens
Source: miEAA, miRWalk GO mature

microRNAs (51):
hsa-let-7b-5p hsa-let-7c hsa-let-7c-5p hsa-let-7d-5p hsa-miR-101-3p hsa-miR-103a-3p hsa-miR-106b-5p hsa-miR-1180-3p hsa-miR-122-5p hsa-miR-124-3p hsa-miR-128-3p hsa-miR-1296-5p hsa-miR-130b-3p hsa-miR-140-5p hsa-miR-142-3p hsa-miR-148a-3p hsa-miR-155-5p hsa-miR-16-5p hsa-miR-17-5p hsa-miR-183-5p hsa-miR-185-5p hsa-miR-18a-5p hsa-miR-192-5p hsa-miR-193b-3p hsa-miR-19a-3p
hsa-miR-19b-3p hsa-miR-200a-3p hsa-miR-200b-3p hsa-miR-204-5p hsa-miR-20a-5p hsa-miR-21-5p hsa-miR-214-3p hsa-miR-215-5p hsa-miR-221-3p hsa-miR-26a-5p hsa-miR-26b-5p hsa-miR-302b-3p hsa-miR-320a-3p hsa-miR-324-3p hsa-miR-324-5p hsa-miR-331-3p hsa-miR-335-5p hsa-miR-34a-5p hsa-miR-372-3p hsa-miR-484 hsa-miR-590-5p hsa-miR-652-3p hsa-miR-744-5p hsa-miR-92a-3p hsa-miR-93-5p
hsa-miR-98-5p

microRNA set: GO0048701 embryonic cranial skeleton morphogenesis
